# adult glial cell

Organism: Drosophila melanogaster
Source: FlyBase phenotype annotations (phenotypic class, or the anatomical structure affected)

Glial cell that is part of the adult. Subtypes generally tend to tile, minimizing contact with their glial neighbors and maximizing contact with their neuronal compartment (Kremer et al., 2017). They also do not seem to recognize particular neurons or neuropils; sometimes one glial cell has partial coverage of multiple units and multiple glial cells may tile across the same unit (Kremer et al., 2017).

Genes whose perturbation gives this phenotype (3):
- aux (auxilin): aux<I670K> (somatic clone) PMID:37428930; aux<G257E> (somatic clone) PMID:37428930
- mir-31a (mir-31a stem loop): mir-31a<KO> PMID:28754981
- ND-42 (NADH dehydrogenase (ubiquinone) 42 kDa subunit): ND-42<ninaE.GD6220> PMID:39187706

Further genes annotated to more specific terms (299):
Su(rst)E290, Su(Tpl), E(rst)D19, Atg5, eff, amb, gfr, man, Pen, bur, Hsp83, bul, phyl, Sod1, ecp, lt, E(w[a])818, hh, ct, wg, Mow, Cyt-c-d, CycE, Pten, crb,
pr, W220, ca, rr, Roa, E(rst)B50, Dark, Atg8a, bw, mk, Doa, Kr-h1, alph, rst, Dcp-1, wts, S6kII, 2.14.98, mot-36e, put, Psc, gish, esg, MetRS-m, ru,
ft, Paics, p120ctn, fw, RhoGAP71E, gig, red, aos, smaller-eye, mal, nmo, dwg, mxc, E(w[a])705, nej, rs, vao, opb, Mudd, bmm, dsh, dke, cnk, tny, mys,
rud, ACOX1, DCTN1-p150, C30, CG32795, Atg16, Rubicon, pyd, kar, nofI, car, mot-32l, sma, Ubqn, mw, sl, hep, W184, Gart, mel, E(rst)K166, RapGAP1, C42, cd, S53.1,
rgt, Ufo, bre, dch, or, Dref, htl, Ras85D, E(w[a])736, y, sina, msk, Rac1, te, cop, sicily, bo, scrt, Fak, pie, ochre, E(rst)B203, arm, mot-28, Vps16A,
Vang, ry, cno, Ser, brb, cm, Egfr::tor, B-H1, v, ex, not, Mocs1, Su(rst)B188, sav, crm, E(w[a])709, P5CS, dcm, Diap1, E(rst)D61, B52, fzr, Rab32, Sos, Gba1b,
Su(rst)C94, E(rst)B94, RasGAP1, br, Pfas, jew, ches, pug, spi, neur, rno, lz, Su(rst)C134, Rm62, sev::tor, ec, shi, alm, E(w[a])761, nofL, dor, thl, Pcf11, Cdc42, dpp,
trh, su(w[a]), bnl, E(sina)4, Low, je, w, Diap2, arr, Dsor1, som, Mad, cn, prn, pers, Mod(rst)E188, se, Smox, Rap1, so, Marf, hpo, fnc, ade4, M(3)69E,
nofK, vtd, Hn, dre, morgue, cl, Su(var)2-S29, E(z), w::Dmau\w, Delta, N, sty, sws, Myt1, sf, ago, Tre1, nrs, dusky-body, Lam, vid, Su(z)4, Rho1, Pu, shg,
Notum, swy, ey, sdk, sv, soft-brown, E(w[a])706, Sin3A, Scm, Su(var)2-1, corallium, C20, Vav, rb, g, z, pur, ras, lad, lace, st, Su(z)2, Tace, VhaAC39-1, Nhe2,
p, rl, Tbc1d22, ifa, pn, Nos, Rac2, E(w[a])757, Su(z)6, Acn, cln, E(rst)H74, Parp1, gl, Rbf, Wow, 2.15.43a, re-o, mudl, mam, Mod(rst)K35, chianti, Dronc, Debcl, sht,
sch, S16.6, W143, l(2)M10, Cbl, cin, amos, Cpes, rg, W145, eya, Me, Snap29, tkv, mtd, bgm, srd, 2.15.50, Su(rst)B52, Chc, Rab11, rdb, ro, E(w[a])829

Identifier: FBbt:00100497
Parent terms: is a glial cell; part of adult nervous system
Child terms with annotated genes: adult surface glial cell (8); adult PNS glial cell (280); adult CNS glial cell (22)
